# protein phosphatase activator activity

Organism: Bos taurus
Source: Gene Ontology annotations
Aspect: molecular function
Evidence codes: IBA biological aspect of ancestor; IEA electronic annotation; ISS sequence or structural similarity

Binds to and increases the activity of a protein phosphatase.

Genes annotated directly (2):
- PHACTR4 (phosphatase and actin regulator 4): enables, ISS
- PPP2R5A (protein phosphatase 2 regulatory subunit B'alpha): contributes to, IEA

Genes annotated directly: enables, IEA (6):
- AMBRA1 (autophagy and beclin 1 regulator 1)
- B3GAT3 (beta-1,3-glucuronyltransferase 3)
- CALM2 (calmodulin 2)
- GNA12 (G protein subunit alpha 12)
- PPP1R15A (protein phosphatase 1 regulatory subunit 15A)
- VRK3 (VRK serine/threonine kinase 3)

Genes annotated directly: enables, IBA (6):
PPP2R5D PPP4R3A G3X6P7 PPP4R3B PPP2R5E TIPRL

Further genes annotated to more specific terms (2):
- IGFBP3 (insulin like growth factor binding protein 3)
- PTPA (protein phosphatase 2 phosphatase activator)

Identifier: GO:0072542
Parent terms: is a phosphatase activator activity; is a protein phosphatase regulator activity
Child terms with annotated genes: protein tyrosine phosphatase activator activity (2)
